Organism: Sus scrofa
Source: Gene Ontology annotations
Aspect: biological process
Evidence codes: IEA electronic annotation

Genes annotated directly: involved in, IEA (6):
- RIPK3 (receptor interacting serine/threonine kinase 3)
- CD276 (CD276 molecule)
- CD47 (CD47 molecule)
- ISG15 (ISG15 ubiquitin like modifier)
- UFSP2 (UFM1 specific peptidase 2)
- UFC1 (ubiquitin-fold modifier conjugating enzyme 1)

Further genes annotated to more specific terms (43):
- NR1H4 (nuclear receptor subfamily 1 group H member 4)
- IL18R1 (interleukin 18 receptor 1)
- SLAMF1 (signaling lymphocytic activation molecule family member 1)
- TLR7 (toll like receptor 7)
- CEBPG (CCAAT enhancer binding protein gamma)
- RARA (retinoic acid receptor alpha)
- FOXP3 (forkhead box P3)
- IL1B (interleukin 1 beta)
- F2RL1 (F2R like trypsin receptor 1)
- TLR3 (toll like receptor 3)
- TICAM2 (TIR domain containing adaptor molecule 2)
- TLR8 (toll like receptor 8)
- IL1R1 (interleukin 1 receptor type 1)
- PDE4B (phosphodiesterase 4B)
- CCR2 (C-C motif chemokine receptor 2)
- ZFPM1 (zinc finger protein, FOG family member 1)
- TXK (TXK tyrosine kinase)
- ZP3 (zona pellucida glycoprotein 3)
- TLR9 (toll like receptor 9)
- SLAMF6 (SLAM family member 6)
- LGALS9 (galectin 9)
- ISL1 (ISL LIM homeobox 1)
- IL23R (interleukin 23 receptor)
- CD244 (CD244 molecule)
- AXL (AXL receptor tyrosine kinase)
- IL12RB2 (interleukin 12 receptor subunit beta 2)
- IL27 (interleukin 27)
- IL23A (interleukin 23 subunit alpha)
- CLEC7A (C-type lectin domain containing 7A)
- IL29 (interleukin 29 (interferon, lambda 1))
- GAS6 (growth arrest specific 6)
- IL18 (interleukin 18)
- IL33R (interleukin 33 receptor)
- SCRIB (scribble planar cell polarity protein)
- HAVCR2 (hepatitis A virus cellular receptor 2)
- CD274 (CD274 molecule)
- LAPTM5 (lysosomal protein transmembrane 5)
- WNT5A (Wnt family member 5A)
- IL12B (interleukin 12B)
- CD2 (CD2 molecule)
- IL12A (interleukin 12A)
- TLR4 (toll like receptor 4)
- HSPD1 (heat shock protein family D (Hsp60) member 1)

GO term: regulation of type II interferon production
Any process that modulates the frequency, rate, or extent of interferon-gamma production. Interferon-gamma is also known as type II interferon.
Identifier: GO:0032649
Synonyms: regulation of interferon-gamma production
Parent terms: is a regulation of cytokine production
Regulates: regulates type II interferon production
Child terms with annotated genes: negative regulation of type II interferon production (12); positive regulation of type II interferon production (36)
